RUVBL1 (RuvB like AAA ATPase 1)
Homo sapiens, TFLink, small-scale evidence

Targets (1):
- TP53 (tumor protein p53): inferred by curator [TRRUST]; PMID 29087512, 21617703
